# intra-Golgi vesicle-mediated transport

Organism: Xenopus tropicalis
Source: Gene Ontology annotations
Aspect: biological process
Evidence codes: IBA biological aspect of ancestor; IEA electronic annotation

The directed movement of substances within the Golgi, mediated by small transport vesicles. These either fuse with the cis-Golgi or with each other to form the membrane stacks known as the cis-Golgi reticulum (network).

Genes annotated directly (4):
- cog1 (component of oligomeric golgi complex 1): acts upstream of or within, IEA
- cog5 (component of oligomeric golgi complex 5): acts upstream of or within, IEA | involved in, IBA
- cog6 (component of oligomeric golgi complex 6): acts upstream of or within, IEA | involved in, IBA
- cux1 (cut like homeobox 1): acts upstream of or within, IEA

Genes annotated directly: involved in, IBA (18):
- trappc10 (trafficking protein particle complex subunit 10)
- vti1a (vesicle transport through interaction with t-SNAREs 1A)
- gosr2 (golgi SNAP receptor complex member 2)
- copa (COPI coat complex subunit alpha)
- nsf (N-ethylmaleimide sensitive factor)
- cope (COPI coat complex subunit epsilon)
- copb1 (COPI coat complex subunit beta 1)
- cog2 (component of oligomeric golgi complex 2)
- copb2 (COPI coat complex subunit beta 2)
- cog3 (component of oligomeric golgi complex 3)
- vti1b (vesicle transport through interaction with t-SNAREs 1B)
- trappc3l (trafficking protein particle complex subunit 3L)
- cog8 (component of oligomeric golgi complex 8)
- copz2 (COPI coat complex subunit zeta 2)
- trappc3 (trafficking protein particle complex subunit 3)
- copg1 (COPI coat complex subunit gamma 1)
- copz1 (COPI coat complex subunit zeta 1)
- copg2 (COPI coat complex subunit gamma 2)

Further genes annotated to more specific terms (2):
- golga5 (golgin A5)
- gosr1 (golgi SNAP receptor complex member 1)

Identifier: GO:0006891
Synonyms: intra-Golgi transport
Parent terms: is a Golgi vesicle transport
Child terms with annotated genes: retrograde transport, vesicle recycling within Golgi (1); inter-Golgi cisterna vesicle-mediated transport (1)
